Organism: Homo sapiens
Source: Harmonizome dataset PFOCR Pathway Figure Associations 2024
Set type: pathway
Association: protein-pathway associations extracted from figures in published literature
Measurement: association by literature curation

Genes (16):
ANKRD6, CELSR1, CTHRC1, DVL1, DVL2, DVL3, PTK7, RHOA, SFRP1, SFRP2, SFRP5, SMURF1, SMURF2, VANGL1, VANGL2, WNT5A

Set: PMC2758708__F2
Diagrammatic representation of non-canonical Wnt signalling in a mammalian cell (Pathway Figure Optical Character Recognition, )
Study: PMC2758708
Link: https://pfocr.wikipathways.org/figures/PMC2758708__F2.html
